Organism: Homo sapiens
Source: DisGeNET, all sources
Class: Disease or Syndrome

Score 0.1 to 0.3 (2):
- PTPN11 (protein tyrosine phosphatase non-receptor type 11)
- IVNS1ABP (influenza virus NS1A binding protein)

Score below 0.1, mostly text-mined (57):
TNF, IL6, COX8A, HLA-DRB1, CXCL10, MMP9, CXCR4, HUNK, EVA1C, ABO, ALB, ANK1, APOH, SERPINC1, TSPO, CALR, CASP1, CASP3, CD36, CD40LG, CD48, CD68, CDKN2B, CHRM3, EPO,
EPOR, F2, F8, GPT, GRB2, GZMB, IFNG, IGF1, IGF1R, IL1B, SH2D1A, NUCLEOLIN, NKG7, SERPINE1, PLA2G1B, BRD2, CCL8, SMN1, SMN2, SPTB, TRIM21, TRBV20OR9-2, TIA1, XRCC5, B3GALNT1,
TRBV14, RBM38, LSM2, NLRP3, RBM45, WG, RN7SL263P

Disease: Parvovirus B19 (disease)
UMLS: C1959635
